Organism: Homo sapiens
Source: ChEA3 tissue library, pancreas
Content: genes co-expressed with the factor in samples of this tissue

Co-expressed genes (300):
CNTN2, SEMA5B, OTP, PAX3, RHBDL3, SLC6A5, RFX4, DPYSL5, GSX2, NCAN, RP11-546B8.6, PRDM13, FOXN4, POU3F2, CRB2, POU3F3, ABCG4, POU3F4, CECR2, CAMKV, TFAP2B, UNCX, FAR2P1, CHRNA4, CABP2,
SRRM4, ZIC4, SPPL2C, KCNJ12, TBC1D26, NEUROD4, SDK2, HES5, FAM181A, HOXD3, OTOG, ADAMTS7P3, SHANK1, GOLGA8K, HOXD4, CELSR2, TBC1D28, DUX4L17, DBX1, BCRP2, SOX1, LRTM2, SOX3, CT476828.20, PTPRS,
SLC25A40, DUX4L26, KCNT1, FAM90A24, GOLGA8F, AC009299.4, DUX4L19, DUX4, TMEM132E, USP17L9P, FEM1AP3, KNCN, MPPED1, CLEC18C, PPP1R26P3, ACTL7B, RP11-775L16.1, ARK2C, LMAN1L, UROC1, TBC1D29P, DUX4L16, CHAT, TUBB8, CLEC18A,
RP11-726G1.1, GTF2IP13, RP11-358N4.3, PHF21B, EVX2, MYO5BP3, TBC1D3P2, COL20A1, RP11-69H7.2, ACKR5, DNM1P34, RIMBP3, RP11-325K19.6, USP17L2, FAM131B, GRAMD4P1, DLGAP2, CH507-254M2.6, FERRY3, LRRTM4, AC008132.13, FAM90A12, KRT71, RP11-216N14.5, USP17L23,
FAM90A10, RP11-432M8.5, EPS15P1, CAPS2, C12orf60, CT476828.21, CT476828.5, AC105342.1, RP3-359N14.1, DUX4L34, ROCK1P1, BCRP3, SSPOP, CACNA1G, GADL1, SUCLG2P4, SPATA31D4, ACSM5P1, NTRK3, BBS5, DUX4L46, FGFBP3, CMSS1, TLX2, CNTFR,
RP11-822E23.6, DNM1P51, FAM27E3, USP6, DRD5P2, RP11-24M17.5, CHRND, EVX1, DUX4L18, FRMPD2, RILPL2, TBC1D3P5, DNAH11, ADCYAP1R1, BX004987.1, KRT3, TTC34, CICP11, ASIC4, KLF8, CDH8, AIRE, OLIG2, ZAN, SLIT1,
SLC6A10P, SPATA31E2P, ADH4, TSSC2, PPP1R26P5, VANGL2, MRPS5, GOLGA8DP, RP11-10O17.1, LELP1, CICP13, CSPG4P10, SLCO1A2, MTCO1P1, CNN2P7, SPATA31E1, RP11-395L14.13, DNAJB8, ADAMTS7P1, SLC14A2, B3GAT1, REXO1L2P, PATE4, ANHX, LGALS9C,
OTOF, MEX3B, SLC22A20P, CICP24, ANTXRL, FAM90A2P, ZNF200, AQP7, RP11-12A20.6, SNRPCP18, TTC24, MED9, MAGED4, SCRT2, TPCN2, OR5D15P, MRGPRX4, RP5-1063M23.3, AMDHD1, WDR89, KRT17P4, STMN4, RP11-104C4.2, DRC11L, STX1B,
CES3, NEUROG1, PLA2G2F, FAM182B, OR9G1, APC2, CHRNA7, MYO15A, ABCB10P1, USP17L15, SIRPB1, NOBOX, KLK3, PATE2, ADD2, GRIN2C, SLC7A15P, USP17L7, REXO1L1P, GPR31, RP11-554D14.1, DUX4L45, CROCCP1, FYB2, AZGP1P1,
MOXD2P, ABCD1P2, FOXN1, CYB5R5, CDKN1C, AC009299.5, AC005034.2, C1QTNF9, OTOL1, CDH16, KHDC1, RP13-580B18.2, HERC2P4, ARL10, OR2W5, LILRB5, PRAMEF18, RP11-822E23.5, SCN4A, IGHV3-75, OR5M3, ANKLE1, ADGRB2, CETN1, HTR3D,
L2HGDH, MS4A4E, RP11-402K9.1, ERVW-1, ANKRD20A19P, TBX4, WTIP, ADAM11, AC008072.1, RP11-74M13.4, OR10U1P, ZNF445, FP325317.1, C4BPB, OR11A1, NUTM2F, RP11-285M22.2, SLC22A12, DMRTB1, CYP4A22, FGF13, KCNIP3, CARMIL3, POM121L3P, LINC02898,
CICP20, KRT28, KIAA2012, RP11-536C10.21, CHP2, CFAP92, ABHD17AP7, SLC29A4P2, CECR7, CCDC125, ABC7-42404400C24.1, GAPDHP53, SAPCD2P1, GNB3, SRGAP2, DYNAP, DMRTC2, APOL4, BCAP31P2, KIR3DX1, KLRD1, SLC22A8, RGR, HLA-L, KRT42P

Transcription factor: LBX1 (ladybird homeobox 1)
